Relations of Homo sapiens DNPH1 in curated interaction databases, through Pathway Commons

DNPH1 interacts with ATP6V1E1 (HPRD) [PMID 12163484]; CCNF (BioGRID) [PMID 33729478]; DDIT4L (IntAct/BioGRID) [PMID 32296183]; DSTN (BioGRID) [PMID 22939629]; ETHE1 (HPRD) [PMID 16169070]; FTSJ1 (IntAct) [PMID 17353931]; HNF4A (BIND) [PMID 14988562]; KAT5 (IntAct) [PMID 32814053]; LMO3 (IntAct) [PMID 32814053]; PILRA (IntAct/BioGRID) [PMID 21988832]; POT1 (IntAct/BioGRID) [PMID 21044950]; PRDX1 (BioGRID) [PMID 22939629]; PRKCA (IntAct) [PMID 32814053]; PRNP (IntAct/BioGRID) [PMID 29791485]; SETDB1 (IntAct) [PMID 32814053]; SSU72 (BioGRID) [PMID 22939629]; TERF1 (IntAct/BioGRID) [PMID 21044950]; TRIM67 (BioGRID) [PMID 36215168]; UBA1 (BioGRID) [PMID 22939629]; UBR1 (BioGRID) [PMID 22939629]; YWHAG (IntAct) [PMID 32814053]; ZNF593 (BioGRID) [PMID 22939629]; ZRANB1 (BioGRID) [PMID 35944360].